Gene set: 5-Aminosalicylic acid
Species: Homo sapiens
Database: Enrichr library DSigDB
Set type: genes related to a drug: targets, kinase assay hits, perturbation signatures and literature links
Resource: http://tanlab.ucdenver.edu/DSigDB/DSigDBv1.0/

Genes (23):
ALOX5, APEX1, BCL2L1, CASP1, CYP2C19, CYP3A4, EHMT2, ESR1, GAPDH, GLS, GSTO1, HPGD, HSD17B10, ITGA4, MCL1, PADI4, PLA2G7, POLK, PTGS1, PTGS2, RECQL, USP1, VDR
